Organism: Homo sapiens
Source: Probes & Drugs

Targets (9):
- HTR1A (5-hydroxytryptamine receptor 1A): agonist; biochemical pActivity 6.8
- HTR1D (5-hydroxytryptamine receptor 1D): agonist; biochemical pActivity 6.5
- HTR1E (5-hydroxytryptamine receptor 1E): agonist; biochemical pActivity 6.3
- HTR2A (5-hydroxytryptamine receptor 2A): biochemical pActivity 6.21
- HTR2C (5-hydroxytryptamine receptor 2C): biochemical pActivity 5.26
- HTR4 (5-hydroxytryptamine receptor 4): biochemical pActivity 7.36
- HTR5A (5-hydroxytryptamine receptor 5A): agonist; biochemical pActivity 5.3
- HTR6 (5-hydroxytryptamine receptor 6): agonist; biochemical pActivity 7.8; cellular pActivity 7.28
- HTR7 (5-hydroxytryptamine receptor 7): agonist; biochemical pActivity 6.5

Compound: EMDT
